Organism: Homo sapiens
Source: miEAA, miRBase Seed family mature

microRNAs (1):
- hsa-miR-2277-5p

microRNA set: GCGCGGG
